Gene list: GOBP_NEGATIVE_REGULATION_OF_PROTEIN_CATABOLIC_PROCESS
Species: Homo sapiens
Database: MSigDB 2026.2.Hs, GO biological process
Description: negative regulation of protein catabolic process
Exact source: GO:0042177

Members (126):
ADGRB1, AGAP2, ALAD, ANXA2, AQP11, ARHGAP5-AS1, ATP13A2, ATRAID, AZIN1, AZIN2, BAG5, BAG6, CAMLG, CBX4, CCAR2, CDK5RAP3, CDKN2A, CSNK2A1, CSNK2A2, CSNK2B, CST3, CTSA, CYP51A1, DAB2IP, DDRGK1,
DMWD, EGFR, EIF3H, F8A1, F8A2, F8A3, FBXO32, FHIT, FLNA, FMN2, FURIN, GABARAPL2, GIPC1, HFE, HIPK2, HMGCR, HSP90AB1, IL10, INS, IRAK3, KAT2A, KAT2B, KLHL40, LAMP3, LAPTM4B,
MAD2L1, MAD2L2, MAP1A, MARCHF7, MDM4, MGAT3, MIR128-1, N4BP1, NELL1, NOP53, NOS2, NQO1, OGT, OPHN1, PANO1, PARK7, PCSK5, PDCL3, PHB1, PHF20L1, PIN1, PML, PRKCG, PRMT6, PSEN1,
PSME3IP1, PSMF1, PTPN3, QRICH2, RGP1, RIC1, RILP, ROCK1, RPL11, RPL23, RPL5, RPS7, RYBP, SERPINB12, SF3B3, SGTA, SIRT2, SMAD3, SMAD4, SNCA, SNRNP70, SNX12, SNX3, STK33, STYX,
SVIP, TAF1, TAF9, TIMP1, TIMP2, TIMP3, TIMP4, TLK2, TRIM39, TRIM40, TTC36, UBXN1, UBXN2A, UCHL5, UFSP2, USP14, USP25, USP26, USP38, USP5, USP7, USP8, USP9X, VPS35, WAC,
WDR20
